microRNA set: Phospholipase C-mediated cascade: FGFR1
Species: Homo sapiens
Database: miEAA, miRPathDB Reactome mature

microRNAs (7):
- hsa-miR-302d-5p
- hsa-miR-302b-5p
- hsa-miR-4643
- hsa-miR-503-5p
- hsa-miR-433-3p
- hsa-miR-140-5p
- hsa-miR-7109-3p
